Compound: PD217536
Species: Homo sapiens
Database: Probes & Drugs

Targets (6):
- CA9 (carbonic anhydrase 9): biochemical pActivity 8.11
- LEF: biochemical pActivity 6.7
- CA12 (carbonic anhydrase 12): biochemical pActivity 8.14
- CA2 (carbonic anhydrase 2): biochemical pActivity 7.48
- CYP1A2 (cytochrome P450 family 1 subfamily A member 2): biochemical pActivity 5.4
- CA1 (carbonic anhydrase 1): biochemical pActivity 6.26
